Gene list: GOBP_REGULATION_OF_POTASSIUM_ION_TRANSPORT
Species: Mus musculus
Database: MSigDB 2026.2.Mm, GO biological process
Description: regulation of potassium ion transport
Exact source: GO:0043266

Members (97):
Kcne5, Wwp2, Fxyd2, Kcnab1, Cav3, Prnp, Kcnip1, Kcnab2, Kcnf1, Ywhae, Crbn, Kcnip2, Cab39, Vip, Kcng4, Cd63, Wnk3, Hcrt, Kcnrg, Actn2, Gnaq, Plcb4, Dpp10, Abcc8, Kcne3,
Hbp1, Mtnr1b, Pten, Cxcl1, Kcne1, Akap7, Flna, Amigo1, Nos1, Rgs4, Stk39, Kcnq1, Kcnip3, Atf4, Ank3, Oprk1, Adcyap1, Trem2, Kcnn2, Atp1b1, Akap5, Htr2a, Nos3, Kcnc2, Ptk2b,
Edn3, Kcna5, Gck, Wnk2, Drd2, Nppa, Kcnab3, Kif5b, Atp1b3, Kcnmb1, Atp1b2, Ank2, Nedd4, Kcng1, Kcne2, Kcns1, Nedd4l, Kcnn4, Gnb2, Kcnc1, Snx27, Dlg1, Adrb2, Wnk4, Rapgef3,
Kcns2, Ptger3, Akap6, Cacna1d, Kcnh2, Kcnip4, Kel, Ager, Casq2, Kcng2, Abcc9, Fhl1, Cav1, Rgs7, Cckar, Kcnj2, Ano6, Adora1, Dpp6, Wnk1, Kcng3, Bin1
